# nuclear origin of replication recognition complex

Organism: Sus scrofa
Source: Gene Ontology annotations
Aspect: cellular component
Evidence codes: IBA biological aspect of ancestor; IEA electronic annotation

A multisubunit complex that is located at the replication origins of a chromosome in the nucleus.

Genes annotated directly (2):
- ORC3 (origin recognition complex subunit 3): part of, IEA; IBA
- ORC6 (origin recognition complex subunit 6): part of, IEA; IBA

Genes annotated directly: part of, IBA; IEA (5):
- ORC1 (origin recognition complex subunit 1)
- ORC5 (origin recognition complex subunit 5)
- ORC4 (origin recognition complex subunit 4)
- LRWD1 (leucine rich repeats and WD repeat domain containing 1)
- ORC2 (origin recognition complex subunit 2)

Identifier: GO:0005664
Synonyms: eukaryotic ORC; nuclear ORC
Parent terms: is a origin recognition complex; is a nuclear protein-containing complex; part of nuclear chromosome
